# t-helper 1 type immune response

Organism: Homo sapiens
Source: Harmonizome dataset GO Biological Process Annotations
Set type: biological process
Association: gene-biological process associations from curated gene annotations
Measurement: association by literature curation

An immune response which is associated with resistance to intracellular bacteria, fungi, and protozoa, and pathological conditions such as arthritis, and which is typically orchestrated by the production of particular cytokines by T-helper 1 cells, most notably interferon-gamma, IL-2, and lymphotoxin. (Gene Ontology, GO_0042088)

Genes (8):
BCL3, EBI3, IL12B, IL18, IL18BP, TLR4, TLR6, TRAF6

Link: http://amigo.geneontology.org/amigo/term/GO:0042088
